3',5' cyclic GMP
Homo sapiens, Harmonizome dataset MW Enzyme Metabolite Associations

Link: https://www.kegg.jp/entry/C00942
Set type: metabolite
Association: protein-metabolite associations from low-throughput or high-throughput metabolomics studies
Measurement: association by data aggregation

Genes (15):
ADCY1, GUCY1A2, ADCY5, ADCY3, ADCY7, ADCY4, GUCY2F, GUCY1B1, ADCY6, ADCY9, ADCY8, GUCY2D, GUCY1A1, ADCY2, ADCY10
